Organism: Homo sapiens
Source: Harmonizome dataset TargetScan Predicted Conserved microRNA Targets
Set type: microRNA
Association: target gene-microRNA associations predicted using conserved miRNA seed sequences
Measurement: association by computational motif search

Genes (141):
TFAM MMACHC UPF3B GABRA4 TBC1D20 AKT3 CEP57 UBE2G1 SMAD2 IMPDH1 GJB7 TCAIM SAR1B FAXDC2 POU4F1 MFAP4 TMPRSS4 CLEC18C PARM1 LRRTM2 CLEC18B CLEC18A CEP164 IGF2R TP63
TRIM66 LRP12 FBXO21 NTRK3 PGM2L1 VPS37C CPEB1 POLR2F DIO2 RASGRF1 CLASP2 AGPAT1 SPTLC2 CBX7 WDR37 ELOVL7 RGS7BP FST ARC GREM2 DNAJC3 NUMBL BMPR2 ZNF697 PDCL
SEC14L2 EEF1A1 SLC12A4 SMCHD1 ZBTB44 DPYSL5 SSH2 PABPC1L2A SMARCD1 USP37 SYP MYOG UBE2R2 ARID1A KREMEN1 METTL21A TPD52 EDARADD NELFE FRMPD4 PPM1M TBR1 SUFU LSM12 DIP2B
CEP350 ABHD2 ATP2B2 NNAT CEMIP GRAMD2B SCAMP5 OLFML2B TNS1 SEMA5B TNPO2 GGT7 GRID1 KCNK3 PTCH1 AGPAT4 MTFR1L TMEM260 DCAF1 TSC22D3 ETS1 CREB5 TAB3 PSD3 FOXJ1
KMT5C KIRREL1 EPM2AIP1 PKNOX2 KCNQ4 WASF2 ZNF629 STK16 CYP26B1 CAMK1G KPNA6 CLASP1 SLC16A12 MIDEAS TGFBR1 ZDHHC8 ZC3H12B ANKRD13B ST7L PHIP WIPF2 FAM53B ELK1 LIF GSK3B
HIF1AN PACSIN1 SYNPO2 TET3 CACNA1E ADGRL1 GFRA1 WNT4 MLLT6 ZXDC NAV1 PSD2 APLN GRIP2 SPATS2L TANC2

Gene set: hsa-miR-769-5p
Link: http://www.targetscan.org/cgi-bin/targetscan/vert_70/targetscan.cgi?mirg=hsa-miR-769-5p
